Organism: Homo sapiens
Source: miEAA, NPInter mature

microRNAs (4):
- hsa-miR-1197
- hsa-miR-361-3p
- hsa-miR-425-5p
- hsa-miR-542-3p

microRNA set: RP11-428O18.4
